# PMC7431415-41467 2020 17873 MOESM6 ESM.xlsx-GSEA Up In VpR Vs WT cortex-Unnamed 1

Organism: Homo sapiens
Source: Enrichr library Rummagene signatures
Set type: gene sets mined from supplementary tables of open-access papers
Resource: https://rummagene.com/

Labelled up (81):
ZPR1, USP7, TRIM47, RBM39, RRP1, SNRNP70, SURF6, DDX50, CARS1, TP53BP1, GSDMD, DDX54, TBL1Y, PPT2, VARS1, ZFYVE19, DYNLT1, CTC1, BAG4, NUP85, MAPK1IP1L, NPEPL1, SLC39A7, MBOAT7, BAG2,
SPRR1A, FUT1, TERF1, SAFB2, UBAP2L, SUMO2, TTF2, USP48, PSMF1, FIP1L1, DDI2, POLDIP3, THRAP3, TM9SF4, TMSB10, DPY30, EIF3H, ASH2L, QKI, TUBB6, BUD31, EFTUD2, MAFK, HAT1, NMT2,
API5, PRRC2A, WTAP, HM13, SMARCB1, RUVBL1, FXR1, XRCC4, SMARCE1, PAX8, LRRFIP1, MARCKSL1, ZMYM4, PPIG, WDR77, NAA40, HGS, NELFA, EIF3G, ROCK2, TBL1X, ANP32CP, RANBP3, BCLAF1, XRCC1,
SPAG7, SMARCA4, SLTM, ANP32A, MORF4L2, JPT2

Study: PMC7431415
